progeria
Homo sapiens, Rat Genome Database disease ontology annotations

A progeroid syndrome characterized by extreme short stature, low body weight, early loss of hair, lipodystrophy, scleroderma, decreased joint mobility, osteolysis, and facial features that resemble aged persons that has material basis in mutation in the LMNA gene on chromosome 1q22.

Identifier: DOID:3911
Synonyms: HGPS; Hutchinson-Gilford disease; Hutchinson-Gilford progeria syndrome; Hutchinson-Gilford Progeria Syndromes; Hutchinson-Gilford syndrome
Parent terms: is a autosomal dominant disease; is a progeroid syndrome; is a inherited metabolic disorder; is a Premature Aging; is a Laminopathies
Child terms with annotated genes: Fontaine progeroid syndrome (1); Wiedemann-Rautenstrauch syndrome (2); Ruijs-Aalfs syndrome (1); Progeria Syndrome, Childhood-Onset (1); Mandibular Hypoplasia, Deafness, Progeroid Features, and Lipodystrophy Syndrome (1); Penttinen-Aula Syndrome (1); Mandibuloacral Dysplasia Progeroid Syndrome (1)
Evidence codes: EXP inferred from experiment; IAGP association of genotype and phenotype; IDA direct assay; ISO sequence orthology; ISS sequence or structural similarity

Genes annotated directly (11):
- ANK3 (ankyrin 3): EXP from CTD PMID:27217151
- EEF1E1 (eukaryotic translation elongation factor 1 epsilon 1): ISO PMID:20726853
- GH1 (growth hormone 1): treatment, IDA PMID:20805469; ISO PMID:20805469
- IGF1 (insulin like growth factor 1): treatment, ISO PMID:20805469
- LMNA (lamin A/C): EXP from CTD PMID:15726408; IAGP from ClinVar; IAGP from OMIM; 37 more
- PYCR1 (pyrroline-5-carboxylate reductase 1): EXP from CTD PMID:19648921
- SIRT6 (sirtuin 6): ISS from MouseDO
- SPRTN (SprT-like N-terminal domain): EXP from CTD PMID:25261934
- SUN1 (Sad1 and UNC84 domain containing 1): severity, ISO PMID:22541428
- VCPIP1 (valosin containing protein interacting protein 1): ISS from MouseDO
- ZMPSTE24 (zinc metallopeptidase STE24): EXP from CTD PMID:23217256; ISS from MouseDO

Further genes annotated to more specific terms (6):
- POLR3A (RNA polymerase III subunit A)
- POLD1 (DNA polymerase delta 1, catalytic subunit)
- SLC25A24 (solute carrier family 25 member 24)
- MTX2 (metaxin 2)
- BANF1 (barrier to autointegration nuclear assembly factor 1)
- PDGFRB (platelet derived growth factor receptor beta)
